Set: fancm
Organism: Homo sapiens
Source: Harmonizome dataset GeneRIF Biological Term Annotations
Set type: biological term
Association: gene-biological term associations from literature-supported statements describing functions of genes
Measurement: association by literature curation
Fanconi anemia, complementation group M. The Fanconi anemia complementation group (FANC) currently includes FANCA, FANCB, FANCC, FANCD1 (also called BRCA2), FANCD2, FANCE, FANCF, FANCG, FANCI, FANCJ (also called BRIP1), FANCL, FANCM and FANCN (also called PALB2). The previously defined group FANCH is the same as FANCA. Fanconi anemia is a genetically heterogeneous recessive disorder characterized by cytogenetic instability, hypersensitivity to DNA crosslinking agents, increased chromosomal breakage, and defective DNA repair. The members of the Fanconi anemia complementation group do not share sequence similarity; they are related by their assembly into a common nuclear protein complex. This gene encodes the protein for complementation group M. Alternative splicing results in multiple transcript variants. [provided by RefSeq, Apr 2015] (NCBI Entrez Gene Database, 57697)

Genes (7):
ATR, FAAP24, CENPS, FANCD2, FANCM, STRA13, HMGA2
